ush2a
Homo sapiens, Harmonizome dataset GeneRIF Biological Term Annotations

Usher syndrome 2A (autosomal recessive, mild). This gene encodes a protein that contains laminin EGF motifs, a pentaxin domain, and many fibronectin type III motifs. The protein is found in the basement membrane, and may be important in development and homeostasis of the inner ear and retina. Mutations within this gene have been associated with Usher syndrome type IIa and retinitis pigmentosa. Multiple transcript variants encoding different isoforms have been found for this gene. [provided by RefSeq, Dec 2008] (NCBI Entrez Gene Database, 7399)

Set type: biological term
Association: gene-biological term associations from literature-supported statements describing functions of genes
Measurement: association by literature curation

Genes (19):
ADGRV1, CREBBP, MYO7A, WHRN, NINL, CBFA2T3, CNGB3, CHM, TRRAP, CLRN1, USH2A, RP1, PLA2G4D, FAT4, PCDH15, NMNAT1, ABCA4, AMOTL1, FBXO11
